Compounds and their targets, Probes & Drugs
Organism: Homo sapiens

PD147751: BIRC2 (biochemical pActivity 8.96); XIAP (biochemical pActivity 7.75; cellular pActivity 5.85); BIRC3 (biochemical pActivity 8.38)
PMID25980951-Compound-29: BIRC2 (biochemical pActivity 8.96); XIAP (biochemical pActivity 8.96); BIRC3 (biochemical pActivity 8.31)
BESTATIN METHYL ESTER: BIRC2 (cellular pActivity 6.16); BIRC3 (cellular pActivity 6.16)
PD146759: BIRC2 (cellular pActivity 7.54); XIAP (cellular pActivity 6.68); BIRC3 (cellular pActivity 6.88)
SNIPER(BRD)-2: BIRC2 (cellular pActivity 7.66)
SNIPER(BRD)-1: BIRC2 (cellular pActivity 7.77)
PD145220: BIRC2 (cellular pActivity 9.43); XIAP (cellular pActivity 8.41); BIRC3 (cellular pActivity 9.6)
PD194537: BIRC2 (inhibitor; covalent)
AZD5582: BIRC3 (antagonist; biochemical pActivity 7.68); BIRC2 (antagonist; biochemical pActivity 7.82; cellular pActivity 10.0); XIAP (antagonist; biochemical pActivity 7.82)
PD146524: BIRC3 (biochemical pActivity 6.43); XIAP (biochemical pActivity 5.92; cellular pActivity 5.25); BIRC2 (biochemical pActivity 6.82)
PD172262: BIRC3 (biochemical pActivity 8.3); RIPK2 (biochemical pActivity 8.2); XIAP (biochemical pActivity 8.2)
PD007371: BIRC3 (biochemical pActivity 8.31); XIAP (biochemical pActivity 6.39)
SM-131: BIRC3 (biochemical pActivity 8.32); BIRC2 (biochemical pActivity 8.89); XIAP (biochemical pActivity 7.21; cellular pActivity 5.55)
PD007564: BIRC3 (biochemical pActivity 8.4); XIAP (biochemical pActivity 6.28)
PD045879: BIRC3 (biochemical pActivity 8.49); XIAP (biochemical pActivity 6.32)
PD006908: BIRC3 (biochemical pActivity 8.57); XIAP (biochemical pActivity 6.52)
PD053316: BIRC3 (biochemical pActivity 8.59); XIAP (biochemical pActivity 6.72)
PD007338: BIRC3 (biochemical pActivity 8.77); XIAP (biochemical pActivity 6.5)
PMID25980951-Compound-16: BIRC3 (biochemical pActivity 8.89); XIAP (biochemical pActivity 6.7)
PD146616: BIRC3 (cellular pActivity 7.02); BIRC2 (cellular pActivity 7.5); XIAP (cellular pActivity 6.25)
PD146979: BIRC3 (cellular pActivity 7.3); XIAP (cellular pActivity 6.22); BIRC2 (cellular pActivity 7.76)
PD145744: BIRC3 (cellular pActivity 8.05); XIAP (cellular pActivity 6.7); BIRC2 (cellular pActivity 8.38)
CST626: BIRC3 (cellular pActivity 8.21); BIRC2 (cellular pActivity 8.62); XIAP (cellular pActivity 9.15)
PD146301: BIRC3 (cellular pActivity 9.0); XIAP (cellular pActivity 7.85); BIRC2 (cellular pActivity 9.17)
PD169634: BIRC3 (covalent; biochemical pActivity 7.36); XIAP (covalent; biochemical pActivity 7.38; cellular pActivity 7.38); BIRC2 (biochemical pActivity 7.66)
PD170064: BIRC3 (covalent; biochemical pActivity 7.8); BIRC2 (biochemical pActivity 7.76); XIAP (biochemical pActivity 7.67; cellular pActivity 7.64)
PD144558: BIRC5 (biochemical pActivity 6.1; cellular pActivity 6.09)
PD144542: BIRC5 (biochemical pActivity 7.36; cellular pActivity 7.43)
PD144567: BIRC5 (cellular pActivity 5.0)
PD144562: BIRC5 (cellular pActivity 5.12)
PD144571: BIRC5 (cellular pActivity 5.3)
PD144561: BIRC5 (cellular pActivity 5.53)
PD144559: BIRC5 (cellular pActivity 5.93)
PD144553: BIRC5 (cellular pActivity 6.06)
PD144560: BIRC5 (cellular pActivity 6.16)
PD144564: BIRC5 (cellular pActivity 6.16)
PD144554: BIRC5 (cellular pActivity 6.21)
PD144546: BIRC5 (cellular pActivity 6.28)
PD144556: BIRC5 (cellular pActivity 6.28)
PD144563: BIRC5 (cellular pActivity 6.29)
